Organism: Homo sapiens
Source: Enrichr library Virus-Host PPI P-HIPSTer 2020
Set type: human proteins that interact, or are predicted to interact, with a virus or viral protein
Resource: http://phipster.org/

Genes (176):
ABTB1, ABTB3, APP, ARHGEF4, ATM, B2M, BACH1, BACH2, BAG3, BCL6, BCL6B, BRCA1, BTBD1, BTBD16, BTBD17, BTBD18, BTBD19, BTBD2, BTBD3, BTBD6, BTBD7, BTBD8, BTBD9, CCIN, CD8A,
CTNNB1, DTX3, EGFR, ENC1, EP300, ESPN, EZR, FASLG, FBXO42, FMNL1, FN1, GAN, GMCL1, GMCL2, GRB2, HCFC1, HCFC2, HIC1, HIC2, HOXB2, HSPA4, HSPA8, ITGA4, IVNS1ABP, KBTBD11,
KBTBD12, KBTBD13, KBTBD4, KBTBD6, KBTBD7, KBTBD8, KCNC1, KCNRG, KCTD13, KCTD21, KCTD8, KCTD9, KEAP1, KLHDC1, KLHDC10, KLHDC2, KLHDC3, KLHDC8A, KLHDC8B, KLHL1, KLHL10, KLHL11, KLHL12, KLHL13, KLHL14,
KLHL15, KLHL17, KLHL18, KLHL2, KLHL20, KLHL22, KLHL23, KLHL24, KLHL25, KLHL26, KLHL27, KLHL29, KLHL3, KLHL30, KLHL31, KLHL32, KLHL33, KLHL34, KLHL35, KLHL36, KLHL38, KLHL4, KLHL40, KLHL5, KLHL6,
KLHL7, KLHL8, KLHL9, LGALS3BP, LZTR1, MEGF8, MKLN1, MSN, MYNN, NACC1, PATZ1, PFAS, PSMD1, RAD23B, RCBTB1, RCBTB2, RHOBTB3, SANBR, SKP1, SLX4, SPOP, SPOPL, SQSTM1, SRC, SRPK2,
STAT1, STAT3, SUMO1, SUMO2, TP53, TRIM28, UBC, UBD, VARS1, VCAM1, VHL, VHLL, ZBTB1, ZBTB11, ZBTB14, ZBTB16, ZBTB17, ZBTB18, ZBTB2, ZBTB20, ZBTB21, ZBTB22, ZBTB24, ZBTB25, ZBTB26,
ZBTB3, ZBTB33, ZBTB34, ZBTB35, ZBTB37, ZBTB38, ZBTB39, ZBTB4, ZBTB40, ZBTB41, ZBTB42, ZBTB43, ZBTB44, ZBTB45, ZBTB46, ZBTB47, ZBTB48, ZBTB49, ZBTB5, ZBTB6, ZBTB7A, ZBTB7C, ZBTB8A, ZBTB8B, ZBTB9,
ZNF341

Gene set: Vaccinia virus Ankara 64.7k Kelch-like protein f1
